Organism: Canis lupus familiaris
Source: Gene Ontology annotations
Aspect: biological process
Evidence codes: IEA electronic annotation

Genes annotated directly: involved in, IEA (5):
- APPL2 (adaptor protein, phosphotyrosine interacting with PH domain and leucine zipper 2)
- C3 (complement C3)
- F2RL1 (F2R like trypsin receptor 1)
- RAB31 (RAB31, member RAS oncogene family)
- TREM2 (triggering receptor expressed on myeloid cells 2)

GO term: positive regulation of phagocytosis, engulfment
Any process that activates or increases the frequency, rate or extent of the internalization of bacteria, immune complexes and other particulate matter or of an apoptotic cell by phagocytosis.
Identifier: GO:0060100
Parent terms: is a positive regulation of phagocytosis; is a regulation of phagocytosis, engulfment; is a positive regulation of membrane invagination
Regulates: positively regulates phagocytosis, engulfment
